Signature: Leukemia_Pellegrini08_2692genes
Species: Homo sapiens
Database: GeneSigDB
Description: Supplementary Table 1. genes most significantly bound by CREB and differentially expressed in our knockdown experiment; first filtered genes by their fold change (greater than 1.5 or less than 0.7). Finally  ranked genes according to the product of the binding and expression P value
Tissue: Leukemia
Study organism: Human
Platform: affy_U133Plus2
Source paper: PMID 18801183, SuppTable11

Genes (2156):
A2M, AADAC, AANAT, ABCA8, ABCB11, ABCC2, ABCC9, ABCF2, ABCG2, ABHD10, ABI3BP, AC003102.1, AC005003.1, AC007182.1, AC008394.1, AC008738.1, AC010531.1, AC011333.1, AC019066.3, AC022532.1, AC024270.1, AC024940.1, AC026703.1, AC090579.1, AC091271.2,
AC092653.5, AC093158.1, AC096667.1, AC104698.1, AC107021.1, AC108134.5, AC114546.1, AC124309.1, ACAA2, ACACB, ACADS, ACAP1, ACER1, ACKR5, ACP5, ACSF2, ACSL3, ACSL5, ACSM3, ACTL6B, ACTN2, ACTN4, ADAM12, ADAM28, ADAM30,
ADAM8, ADAMTS1, ADAMTS2, ADAMTSL1, ADAP2, ADCY10, ADCY9, ADCYAP1R1, ADGRB3, ADGRG2, ADGRG3, ADGRL2, ADH1A, ADH1B, ADH4, ADH6, ADIRF, ADM, ADORA1, ADORA3, ADPRH, ADRB1, AEBP1, AFM, AGBL2,
AGER, AGTR2, AIM2, AK1, AK5, AKAP11, AL358781.1, AL359075.1, AL662899.1, ALDH1A1, ALDH2, ALDH3A1, ALDH3B2, ALDH7A1, ALDOB, ALK, ALOX12, ALOX15, ALOX5, ALOXE3, ALX3, AMDHD2, AMELX, AMHR2, AMN,
AMOTL2, ANG, ANGPT2, ANGPTL1, ANGPTL2, ANGPTL3, ANGPTL7, ANK3, ANKMY1, ANKRD1, ANKRD26, ANKRD40CL, ANKRD55, ANO10, ANOS1, ANP32CP, ANP32D, ANXA6, AP003471.1, AP3B2, AP4E1, APBB1, APBB1IP, APC, APLP2,
APOBEC1, APOBR, APOC3, APOD, APOE, APOL3, APOL4, APOL6, APOM, APPBP2, APPL1, AQP4, AQP6, AQP8, ARAP3, ARHGAP15, ARHGAP24, ARHGAP25, ARHGAP26, ARHGAP28, ARHGAP44, ARHGDIG, ARHGEF15, ARHGEF38, ARHGEF4,
ARHGEF9, ARID1A, ARL11, ARL14, ARL6IP4, ARMC8, ARPP21, ARSD, ART5, ASB11, ASB16, ASB9, ASCL1, ASIC4, ASXL2, ATF5, ATL1, ATMIN, ATP1B2, ATP1B4, ATP2B2, ATP6V1A, ATP6V1B1, ATRX, ATXN1,
ATXN7, AVIL, B3GALNT1, B3GALT5, B3GAT1, B4GALT1, B4GALT4, BACE1, BACE2, BACH2, BARX1, BATF, BATF3, BAZ2A, BBOX1, BCAM, BCAS4, BCL11A, BCL11B, BCL2L11, BCL3, BCL6, BCO1, BDKRB2, BDNF,
BECN1, BEND5, BGN, BICD1, BIK, BIN1, BLK, BLVRA, BMP10, BMP7, BMX, BNC2, BNIPL, BPESC1, BPI, BPY2C, BRCC3, BRD3OS, BRDT, BRINP1, BST1, BTG4, BTN3A2, BTN3A3, BTNL2,
C19orf73, C1orf116, C1orf21, C1orf54, C1QA, C1QB, C1RL, C1S, C3AR1, C4BPB, C5AR1, C5AR2, C7orf25, CA1, CA2, CA9, CABP1, CABYR, CACNA1I, CACNB3, CACNG1, CACNG5, CADM3, CADPS2, CALB2,
CALD1, CAMK1D, CAMK2B, CAMK4, CAMP, CAMSAP1, CAP2, CAPN2, CAPN5, CASKIN1, CASP8, CASQ2, CATSPERG, CAV1, CAV2, CAV3, CBLB, CBX6, CBX8, CC2D1A, CCDC102B, CCDC106, CCDC25, CCDC69, CCDC7,
CCDC85B, CCK, CCKAR, CCKBR, CCL11, CCL7, CCN2, CCN3, CCND2, CCNJ, CCNJL, CCNP, CCR1, CCR2, CCR3, CCR7, CCR8, CD14, CD160, CD180, CD1C, CD1D, CD1E, CD209, CD37,
CD38, CD3D, CD3E, CD3G, CD44, CD48, CD5, CD5L, CD69, CD74, CD86, CD8A, CD9, CD93, CDC42BPB, CDC42EP3, CDC50A, CDCP1, CDH1, CDH12, CDH15, CDH5, CDH9, CDK17, CDKAL1,
CDKL1, CDKN1A, CDKN2B, CDO1, CDON, CDS1, CDSN, CDX1, CEACAM4, CEACAM7, CEL, CELF4, CELF5, CELP, CELSR3, CEMIP2, CENPC, CENPE, CENPF, CENPQ, CEP104, CEP135, CEP290, CER1, CERS4,
CES1, CETP, CFAP44, CFAP45, CFAP46, CFI, CFLAR, CFP, CFTR, CGREF1, CH25H, CHI3L1, CHIT1, CHL1, CHMP3, CHRM3, CHRM4, CHRM5, CHRNA1, CHRNA10, CHRNA3, CHRNB1, CHRNB2, CHST2, CHST3,
CHST5, CIC, CILP, CIRBP, CITED1, CKMT2, CLCA2, CLCA3P, CLCA4, CLDN18, CLDN3, CLDN4, CLDN5, CLDN7, CLDN8, CLDN9, CLEC12A, CLEC1B, CLEC2B, CLEC2D, CLEC3A, CLEC4A, CLEC5A, CLIC3, CLIC5,
CLMN, CLN8, CLU, CMAHP, CNBD2, CNGA3, CNMD, CNN1, CNN3, CNPPD1, CNTLN, CNTNAP2, COA1, COBLL1, COL12A1, COL15A1, COL16A1, COL19A1, COL1A2, COL3A1, COL4A1, COL5A1, COL5A2, COL7A1, COL9A3,
COLEC10, COLEC12, COMP, COPA, COQ8A, CORO1A, CORO7, CORT, CP, CPA6, CPB1, CPLANE1, CPLX3, CPM, CPPED1, CPVL, CR1, CRABP2, CRBN, CRCP, CRCT1, CREB1, CREM, CRISP2, CRKL,
CRMP1, CRTAM, CRYAA, CRYAB, CRYBA4, CRYGA, CRYGB, CSF1R, CSF2RB, CSF3R, CSMD1, CSPG4, CSPG5, CSRNP3, CST7, CST8, CTIF, CTNNA2, CTNNA3, CTNNAL1, CTNNBIP1, CTNS, CTSW, CUL2, CUL5,
CUZD1, CWH43, CXCL1, CXCL10, CXCL13, CXCL16, CXCL6, CXCL8, CXCR3, CXCR4, CYBB, CYBRD1, CYFIP2, CYP11A1, CYP11B2, CYP1A1, CYP26B1, CYP2B6, CYP2E1, CYP2J2, CYP3A4, CYP4B1, CYP4F11, CYP4F2, CYP4F3,
CYP4F8, DAB2, DACT1, DAZ4, DBF4B, DBP, DBT, DCAF10, DCC, DCHS2, DCLK1, DCLRE1C, DCUN1D1, DCX, DDAH1, DDC, DDOST, DDX25, DDX3X, DDX3Y, DDX43, DDX60, DEF6, DEFA4, DEFB4B,
DEGS1, DELE1, DELEC1, DENND2D, DEPDC1, DEPP1, DES, DGKI, DHDH, DHH, DHRS2, DIAPH1, DIAPH3, DIO1, DIO3, DIRAS2, DIS3, DLC1, DLG3, DLK1, DMP1, DMRT2, DNAJB5, DNAJC15, DNASE1L2,
DNMT3A, DNTTIP2, DOC2A, DOCK1, DOCK4, DOK3, DOP1B, DPEP3, DPF1, DPP6, DPYD, DPYSL3, DPYSL4, DRC2, DRD1, DRD4, DRD5, DSCR4, DSG1, DSG2, DSN1, DST, DTX1, DUSP1, DUSP19,
DUSP21, DUSP5, DUSP8, DYNC1I1, DYNLT3, DZANK1, E2F2, EBI3, ECM2, EDA, EDDM3A, EDDM3B, EDN1, EDN2, EDN3, EDNRA, EDNRB, EEA1, EFCAB13, EFCAB14, EFNA2, EFNB2, EFTUD2, EGFR, EGR1,
EGR3, EHF, EIF2S1, EIF2S2, EIF3A, EIF4E, EIF5, ELAC1, ELANE, ELF5, ELK1, ELSPBP1, EMC2, EMCN, EMILIN1, EML2, EMP1, ENAH, ENC1, ENG, ENO2, ENPP1, ENPP3, ENTPD4, EP300,
EPAS1, EPHA3, EPHA7, EPHB6, EPHX2, EPN2, EPO, EPS15P1, EPS8L3, ERRFI1, ESF1, ESR2, ESRRG, EXTL1, EXTL3, EYA2, EZR, F13B, F2R, F5, F8, FABP1, FABP4, FAIM2, FAM106B,
FAM107A, FAM110D, FAM111A, FAM135A, FAM135B, FAM13A, FARP1, FARSB, FAT1, FBN1, FBXL18, FBXL7, FBXO17, FBXO22, FCGR3B, FCMR, FCN3, FECH, FER, FERMT1, FETUB, FGF10, FGF14, FGF9, FGFR2,
FKBP14, FLNB, FLRT1, FLVCR1, FMO1, FNDC8, FOCAD, FOLR3, FOS, FOSB, FOSL1, FOSL2, FOXB1, FOXC1, FOXD1, FOXF1, FOXH1, FOXI1, FPR2, FRAS1, FRMD1, FRMD4A, FRY, FSCN3, FSD1,
FUT1, FXYD3, FXYD6, FXYD7, FZD10, FZD6, G2E3, G6PC1, GABBR1, GABBR2, GABRA5, GABRB1, GABRG2, GABRR1, GAD1, GAD2, GALNS, GALNT4, GALR1, GALR2, GAPDHS, GARIN3, GAS1, GAS2L1, GAS7,
GAS8-AS1, GASK1B, GATA3, GATA6, GBGT1, GBP2, GCA, GCAT, GCG, GCGR, GCHFR, GCM2, GCNT3, GDAP1, GDF2, GDF5, GDNF, GEMIN7, GFER, GFI1, GFI1B, GFOD1, GFRA2, GFRA3, GGPS1,
GH2, GHRH, GIMAP1, GIMAP5, GIP, GJA4, GJB2, GJB6, GJC2, GLIPR1, GLP1R, GLRA1, GLRB, GLRX, GLRX3, GLS, GM2A, GMPR, GNA14, GNAL, GNAO1, GNG13, GNG4, GNMT, GNRHR2,
GNS, GOLGA4, GOLT1B, GPC1, GPNMB, GPR137B, GPR161, GPR183, GPR19, GPR21, GPR22, GPR26, GPR3, GPR35, GPR37, GPR39, GPR4, GPR45, GPR55, GPR6, GPR65, GPR83, GPR85, GPRC5B, GPRIN2,
GPX5, GRAP2, GREM1, GREM2, GRHPR, GRIA1, GRIA4, GRIK1-AS2, GRIK3, GRIK4, GRIN2C, GRIN2D, GRK5, GRM1, GRM3, GSDME, GSKIP, GSTA1, GSTA3, GTF2A1, GTF2H3, GTF3C3, GTF3C4, GUCY1A2, GUCY1B1,
GUCY2C, GUSBP3, GYS1, GYS2, GZMA, H1-2, H1-5, H2AC14, H2AC16, H2AC19, H2AC7, H2BC10, H2BC11, H2BC12, H2BC14, H2BC17, H2BC21, H2BC3, H2BC5, H2BC6, H2BC7, H2BC9, H3C1, H3C11, H3C2,
H3C7, H4C12, H4C5, H4C9, HACD1, HACL2, HAMP, HAND2, HAO1, HAPLN1, HAS1, HBE1, HBP1, HBS1L, HBZP1, HCFC1R1, HCK, HCRTR2, HDAC4, HDAC9, HEMK1, HERC4, HERC5, HERC6, HES1,
HEXA, HEY1, HEYL, HGSNAT, HHLA2, HIC1, HILPDA, HIP1, HIVEP2, HIVEP3, HLCS, HLF, HMGCS1, HMGN5, HNF1A, HNF4G, HNMT, HOXA1, HOXA13, HOXA4, HOXA5, HOXB1, HOXD3, HOXD4, HP,
HP1BP3, HPCAL4, HPD, HPN, HPSE2, HRH4, HRK, HS2ST1, HS3ST2, HSBP1, HSD11B1, HSD17B14, HSD17B6, HSD3B1, HSF2BP, HSFX1, HSPA6, HSPB2, HSPB3, HSPG2, HTN3, HTR1A, HTR1D, HTRA1, HYDIN,
ICAM1, ID1, ID3, IDS, IER2, IER5, IFI16, IFIH1, IFIT1, IFIT5, IFNA17, IFNA21, IFNG, IFT25, IFT57, IFT74, IGF1, IGF1R, IGF2, IGF2-AS, IGF2R, IGFBP1, IGFBP4, IGFBP5, IGFBP7,
IGFLR1, IKZF2, IL10RA, IL10RB, IL13RA2, IL15, IL17RA, IL18, IL18BP, IL18RAP, IL1R1, IL1R2, IL1RAP, IL2, IL20, IL20RA, IL21R, IL3, IL36A, IL4R, IL5, IL6, IL6R, IL6ST, IL7,
IL9, IMPG1, IMPG2, INHBA, INPP1, INPP4A, INPP5D, INS, INSL3, INSM1, IPO9, IQCE, IQCH, IRAK3, IRS1, ISG15, ISG20L2, ISL1, ITGA11, ITGA2B, ITGA4, ITGA5, ITGA7, ITGAX, ITGB4,
ITGB6, ITGB7, ITGBL1, ITIH2, ITIH5, ITPR2, IVD, JADE2, JAG1, JAKMIP2, JHY, JUN, JUND, JUP, KAZALD1, KBTBD11, KCNA3, KCNA5, KCNA6, KCNC1, KCNC3, KCNC4, KCND2, KCNE1, KCNE3,
KCNE4, KCNF1, KCNG1, KCNH1, KCNJ15, KCNJ16, KCNJ4, KCNK12, KCNK3, KCNMA1, KCNMB3P1, KCNMB4, KCNN1, KCNQ1, KCNQ1DN, KCNQ3, KCNQ4, KCNV1, KCTD14, KCTD17, KDM5B, KHDRBS3, KHK, KIAA0040, KIAA0087,
KIAA0319, KIAA0319L, KIAA0408, KIF14, KIF16B, KIF18A, KIF20B, KIF21B, KIF25, KIF3B, KIR2DL1, KIR3DL2, KIR3DS1, KLC4, KLF12, KLF13, KLF2, KLF3, KLF5, KLF6, KLHL11, KLHL2, KLHL29, KLHL41, KLHL7,
KLK13, KLK15, KLK3, KLK7, KLK9, KLRC4, KMO, KMT2C, KNG1, KPNA5, KRCC1, KRT13, KRT15, KRT18, KRT19, KRT31, KRT33B, KRT5, KRT6A, KRT8, KRTAP5-9, KRTAP9-9, KTN1, L1CAM, L2HGDH,
LAMA4, LAMB3, LAMC1, LAMC2, LANCL1, LANCL2, LAPTM5, LAX1, LCAT, LCN1, LCN2, LCOR, LCP2, LDB2, LDLR, LDOC1, LECT2, LEF1, LGALS13, LGALS2, LGALS3BP, LGALS7B, LGR4, LGSN, LHCGR,
LHPP, LHX4, LIF, LILRA6, LILRP2, LIMA1, LINC00474, LINC01565, LINC01590, LLGL1, LMF1, LMO1, LMO4, LMOD1, LORICRIN, LOXL2, LPAL2, LPAR2, LPAR5, LPP, LRP12, LRRC1, LRRC15, LRRC2, LRRC31,
LRRC32, LRRC40, LRRC7, LRRFIP1, LRRK1, LRRN2, LTA, LUZP1, LUZP4, LYRM1, LYST, LYVE1, LZTS1, MAB21L1, MACROD1, MACROD2, MAF, MAFB, MAGEA11, MAGEA5P, MAGEB1, MAGEB4, MAGEC1, MAGEC2, MAGEH1,
MAGI1, MAGI2, MAGIX, MAL, MAML1, MAOA, MAP1B, MAP3K14, MAP4K2, MAPK13, MAPK4, MAPKAPK5, MAPKAPK5-AS1, MAPRE3, MARCO, MARK1, MAS1, MBL2, MBNL3, MC3R, MCF2L, MCL1, MDM2, MECP2, MED1,
MED21, MED25, MED6, MEGF11, MEI1, MEOX1, MEOX2, MEP1B, MERTK, MEST, MET, METTL2A, MFAP2, MFAP3L, MFAP5, MFSD6, MGMT, MIR601, MLANA, MLLT3, MLNR, MMP10, MMP12, MMP16, MMP19,
MMP23B, MMP28, MMP7, MN1, MNS1, MNX1, MOAP1, MOCS3, MOGAT1, MPDZ, MPO, MPPED2, MPZL2, MREG, MRGPRX2, MRNIP, MROH9, MRPL20, MRPS10, MS4A3, MS4A4A, MS4A6A, MS4A7, MSH2, MSH4,
MSI1, MSTN, MT2A, MTA2, MTARC1, MTARC2, MTM1, MTMR8, MTTP, MUC4, MVD, MYBPH, MYCN, MYEF2, MYF6, MYH13, MYH3, MYL3, MYL4, MYO10, MYO18A, MYO3A, MYOZ1, NAALADL1, NAB2,
NABP2, NANOG, NAV2, NAV3, NBEA, NCF2, NCOA3, NCOA6, NDN, NDP, NDRG1, NDST3, NDST4, NEDD9, NEFL, NEIL3, NEK11, NELL1, NEURL1, NEUROD1, NEUROG1, NEUROG3, NFATC2, NFKBIL1, NFYB,
NGF, NGFR, NHERF4, NIBAN1, NID1, NID2, NIP7, NIPAL3, NIPSNAP1, NKG7, NKX2-2, NKX2-5, NKX6-1, NLRC4, NLRP3, NMB, NMBR, NNMT, NOG, NOL4, NOS1, NOTCH2, NOTCH3, NOVA2, NOX1,
NOX3, NPAS2, NPBWR2, NPEPL1, NPFFR2, NPPB, NPR3, NPY1R, NR0B1, NR0B2, NR1D1, NR2E3, NR4A1, NR4A3, NR5A1, NR5A2, NREP, NRL, NRP1, NSUN7, NT5E, NTF4, NTHL1, NTN1, NTS,
NUAK1, NUDT5, NUMB, NUP62CL, OAS2, ODAM, OLAH, OLFML3, OPA3, OPCML, OPRK1, OPRM1, OR10H2, OR11A1, OR12D3, OR1A1, OR1A2, OR1F1, OR2C1, OR2J2, OR2S2, OR2W1, OR3A1, OR3A2, OR3A3,
ORM2, OSBP2, OSMR, OTC, OTUD6B, OVOL1, OXGR1, OXTR, P2RX1, P2RX3, P2RY10, P2RY13, P2RY14, P3H3, P3H4, PACS1, PADI4, PAEP, PAFAH2, PAK6, PALM2AKAP2, PAPSS2, PAQR5, PARD3B, PARP11,
PARP16, PARVA, PATJ, PAX3, PBOV1, PBX1, PBX3, PCBP3, PCDHA9, PCDHB13, PCDHB9, PCK1, PCSK5, PDE10A, PDE4B, PDE6B, PDE6C, PDE6H, PDGFC, PDGFRA, PDGFRL, PDLIM2, PDLIM4, PDLIM5, PDPN,
PDZK1, PDZK1IP1, PEA15, PEX12, PEX14, PEX5L, PFDN4, PGLYRP4, PGM1, PGR, PHACTR2, PHC1, PHC3, PHF21B, PHLDA1, PHLDA2, PHYH, PI15, PIBF1, PIR, PITPNC1, PITX3, PKD1L1, PKD1L1-AS1, PKD2L2,
PKDREJ, PKLR, PLA2G15, PLA2G1B, PLA2G2E, PLA2G2F, PLAA, PLAC8, PLAT, PLCB2, PLCB4, PLCD1, PLCD3, PLCH2, PLEK, PLEK2, PLEKHA4, PLEKHA6, PLEKHB2, PLEKHH3, PLEKHS1, PLIN3, PLN, PLOD2, PLSCR4,
PLXNC1, PMEL, PMS2P3, PNLIPRP1, PNMA8A, PNMT, PNRC1, PODNL1, POF1B, POFUT2, POMC, POMZP3, PON1, POPDC2, POPDC3, POU1F1, POU2F3, POU4F3, POU5F1B, PPARGC1A, PPEF2, PPFIA2, PPFIBP1, PPIG, PPM1E,
PPP1R10, PPP1R2, PPP1R3B, PPP1R3D, PPP1R9A, PPP2R3A, PPP2R5A, PRAF2, PRAMEF14, PRDM12, PRDM14, PRDM16, PRDM9, PRDX3, PRELP, PREX2, PRF1, PRKAA2, PRKACG, PRKAG2, PRKCE, PRKCG, PRKX, PRL, PRLHR,
PRMT2IP, PROC, PROM1, PRR16, PRR5L, PRRG2, PRRX2, PRSS3, PRSS8, PSAT1, PSG9, PSIP1, PSKH2, PSMB9, PSORS1C2, PSPH, PSPN, PTAFR, PTCH2, PTGDS, PTGER1, PTGES, PTGS2, PTK2B, PTK6,
PTPN14, PTPN21, PTPRF, PTPRG, PTPRH, PTPRK, PTPRN2, PTPRR, PTPRT, PTPRZ1, PTTG2, PVALB, PVR, PYCR3, PYGB, PYGM, PZP, QPCT, RAB11FIP1, RAB14, RAB17, RAB20, RAB25, RAB27B, RAB28,
RAB29, RAB31, RAB38, RAB3B, RAB5A, RAB6B, RAB8B, RABL2B, RALGPS2, RAP1GDS1, RAP2B, RAPGEF1, RARA, RARB, RARG, RASAL2, RASGRP1, RASL12, RASSF1, RASSF2, RASSF8, RAVER2, RB1CC1, RBL1, RBM26,
RBMS1, RBP1, RBP2, RCAN2, RCAN3, RCVRN, RDH16, RECK, REG1A, REG1CP, REG3A, REL, RENBP, REPS2, RETN, RETREG1, RFC3, RFK, RFPL1, RFX4, RGCC, RGR, RGS11, RGS5, RGS9,
RHBDF1, RHBDL2, RHO, RHOB, RHOBTB3, RHOU, RIOK3, RIPK1, RIPOR2, RIT2, RNASE4, RNASEH2B, RNASET2, RND1, RNF17, RNF32, ROBO1, RP1, RP11-158D1.1, RP11-445H22.3, RP11-44F21.3, RP11-471J12.1, RP11-549J18.1, RP11-89N17.1, RP11-91K8.1,
RPL3L, RPP25, RPS4Y1, RRAD, RRAGD, RS1, RSRC2, RTN1, RTN4R, RTP3, RUFY3, RUNX1T1, RXRA, RYR2, S100A11, S100A12, S100A5, S100A7, S100A9, S100P, S1PR4, SAA1, SALL1, SAMD9, SCAF11,
SCG2, SCG5, SCGB2A2, SCGN, SCN3B, SCNN1D, SCTR, SDC3, SDC4, SEC14L2, SEC22C, SELENBP1, SELENOP, SELL, SEMA3B, SEMA3E, SEMA6D, SENP7, SEPTIN3, SERPINA1, SERPINA10, SERPINA5, SERPINA6, SERPINB3, SERPINB5,
SERPINB7, SERPINB9, SERPIND1, SERPINE1, SERPINF1, SERPING1, SERPINI1, SERPINI2, SETBP1, SETX, SFPQ, SFRP4, SFRP5, SFTPA2, SFXN3, SGCB, SGK2, SGK3, SGPL1, SGSH, SH2B3, SH2D1A, SH2D3C, SH3BGRL3, SH3TC2,
SHCBP1, SHCBP1L, SHMT1, SIGLEC11, SIRPA, SIX2, SIX3, SIX6, SLAMF7, SLAMF8, SLAMF9, SLC11A2, SLC12A1, SLC12A4, SLC12A6, SLC12A8, SLC13A1, SLC13A4, SLC14A1, SLC14A2, SLC16A4, SLC17A4, SLC18A2, SLC19A4P, SLC1A4,
SLC1A7, SLC22A17, SLC22A2, SLC22A3, SLC22A5, SLC22A7, SLC23A2, SLC25A27, SLC25A31, SLC26A3, SLC26A4, SLC27A4, SLC27A6, SLC28A1, SLC2A4, SLC2A4RG, SLC2A5, SLC2A6, SLC30A10, SLC31A1, SLC35E3, SLC35G3, SLC38A2, SLC38A4, SLC39A6,
SLC39A8, SLC44A4, SLC46A1, SLC4A7, SLC4A8, SLC52A1, SLC5A2, SLC67A1-AS, SLC6A12, SLC6A15, SLC6A5, SLC6A6, SLC6A8, SLC7A5, SLCO1B3, SLCO2B1, SLIT1, SLIT3, SLITRK3, SLN, SLPI, SLURP1, SMAD7, SMARCA1, SMC2,
SMC3, SMOC1, SMPD3, SMPDL3B, SMPX, SMR3B, SNAI1, SNAP25, SNAP29, SNCAIP, SNCB, SNN, SNORA32, SNRPD1, SNTG1, SNX16, SOCS2, SON, SORBS3, SOX1, SOX10, SOX11, SOX13, SOX14, SOX17,
SOX21, SOX4, SOX5, SOX9, SP140, SPACA1, SPAG4, SPAG8, SPARCL1, SPAST, SPATA1, SPATA25, SPATA6L, SPEN, SPIN2A, SPOCK3, SPRR2G, SPTA1, SPTAN1, SRC, SRD5A3, SRI, SRPX, SS18, SSH3,
SSPN, SST, SSTR1, SSTR3, SSTR5, SSUH2, SSX5, ST18, ST3GAL1, ST8SIA3, ST8SIA4, STAG2, STAP1, STAT4, STATH, STAU2, STEAP4, STK11, STK16, STS, STX11, STXBP6, SUFU, SULT1C2, SULT1C4,
SULT1E1, SUSD4, SV2A, SYN1, SYN2, SYNDIG1, SYNRG, SYT1, SYT5, TAAR3P, TAC1, TAC3, TACR1, TACSTD2, TAF1A, TAF7L, TAF8, TAFAZZIN, TAL2, TAP1, TAPBPL, TAS2R1, TAS2R10, TAS2R3, TAS2R9,
TBC1D29P, TBC1D7, TBCCD1, TBX3, TBX4, TBXT, TCAP, TCEAL4, TCF21, TCF7, TCL1A, TCL1B, TCN1, TCN2, TCP11, TDO2, TDRD1, TEKT2, TENM1, TEP1, TES, TESPA1, TEX15, TF, TFAP2C,
TFDP2, TFEC, TG, TGDS, TGFBR2, TGFBR3, TGM1, TGM5, TH, THBD, THBS1, THBS4, THEM4, THNSL1, THRA, THRB, THRSP, THSD4, THTPA, TIGAR, TIGD6, TIMD4, TIMM10B, TIMP1, TIMP3,
TINAG, TJP3, TLL1, TLR2, TLR3, TLR6, TLR7, TM6SF1, TMEFF1, TMEM100, TMEM106B, TMEM127, TMEM132A, TMEM14A, TMEM156, TMEM160, TMEM255A, TMEM53, TMEM62, TMOD2, TMPRSS2, TMPRSS5, TMSB10, TNC, TNFAIP3,
TNFRSF10B, TNFRSF11A, TNFRSF11B, TNFRSF12A, TNFRSF1A, TNFRSF1B, TNFRSF21, TNFRSF25, TNFRSF9, TNFSF10, TNFSF12, TNFSF4, TNK2, TNNC2, TNS1, TNS3, TOM1, TOX, TP53TG1, TPM1, TPM4, TPO, TPPP, TRAF3IP2, TRAK1,
TRAK2, TRDN, TREM2, TREML2, TRH, TRHDE, TRHR, TRIB1, TRIM16L, TRIM17, TRIM2, TRIM23, TRIM26, TRIM29, TRO, TRPC5, TRPC6, TRPV4, TRPV5, TRRAP, TSC22D3, TSGA13, TSHB, TSKS, TSPAN2,
TSPAN31, TSPAN6, TSPY6P, TSR1, TTC23, TTC3, TTF1, TTLL7, TTPA, TTPAL, TTR, TUBA1A, TUBB1, TUBB2A, TULP1, TULP2, TXK, TXN2, TXNDC2, TYROBP, U6, UBE2B, UBE2G2, UBE2W, UBE3C,
UCHL1, UCP3, UGGT2, UGT2A3, UGT2B17, UGT2B4, ULBP1, ULK2, UNC5C, UPB1, UPK1B, UPK3B, UPP1, USH2A, USP18, USP2, USP9Y, UTP14C, VAPB, VASH2, VAV2, VAV3, VCAN, VCX3B, VDR,
VGLL1, VGLL3, VNN2, VPS4B, VPS53, VRK1, VSNL1, VTCN1, VWA1, VWA7, WAS, WDHD1, WDR33, WDR41, WDR59, WDR82, WFDC1, WIPF1, WNT4, WNT5A, WNT5B, WWOX, WWP2, WWTR1, XCL1,
XXBAC-BPG246D15.9, YME1L1, YY1, ZBP1, ZBTB18, ZBTB38, ZBTB43, ZER1, ZFHX3, ZFP30, ZFP37, ZFP64, ZIC3, ZMYND10, ZNF101, ZNF106, ZNF117, ZNF124, ZNF134, ZNF136, ZNF142, ZNF155, ZNF189, ZNF211, ZNF214,
ZNF221, ZNF222, ZNF230, ZNF235, ZNF254, ZNF267, ZNF324, ZNF329, ZNF334, ZNF341, ZNF350, ZNF407, ZNF419, ZNF430, ZNF442, ZNF444, ZNF446, ZNF536, ZNF557, ZNF559, ZNF613, ZNF623, ZNF639, ZNF667, ZNF671,
ZNF711, ZNF750, ZRSR2P1, ZSCAN10, ZSCAN16, ZSCAN2
